Organism: Homo sapiens
Source: MSigDB 2026.2.Hs, GO biological process

Members (6):
- ABL1 (ABL proto-oncogene 1, non-receptor tyrosine kinase)
- DTX3L (deltex E3 ubiquitin ligase 3L)
- FBXO5 (F-box protein 5)
- MAD2L1 (mitotic arrest deficient 2 like 1)
- MAD2L2 (mitotic arrest deficient 2 like 2)
- USP44 (ubiquitin specific peptidase 44)

Set: GOBP_NEGATIVE_REGULATION_OF_UBIQUITIN_PROTEIN_TRANSFERASE_ACTIVITY
negative regulation of ubiquitin-protein transferase activity
Exact source: GO:0051444
